tRNA 5'-leader removal
Dictyostelium discoideum, Gene Ontology annotations

Generation of the mature 5'-end of the tRNA, usually via an endonucleolytic cleavage by RNase P.

Identifier: GO:0001682
Synonyms: tRNA 5' leader removal
Parent terms: is a tRNA 5'-end processing
Aspect: biological process
Evidence codes: IBA biological aspect of ancestor; IEA electronic annotation

Genes annotated directly (8):
- drpp40 (RNase MRP protein subunit): involved in, IEA; IBA
- pop5 (RNase MRP protein subunit): involved in, IEA; IBA
- drpp20 (RNase MRP protein subunit): involved in, IEA
- DDB_G0282155 (hypothetical protein): involved in, IEA
- drpp25 (RNase MRP protein subunit): involved in, IBA
- pop1 (RNase MRP protein subunit): involved in, IEA; IBA
- DDB_G0288027 (hypothetical protein): involved in, IBA
- pop4 (RNase MRP protein subunit): involved in, IEA
